TCF12_myocyte_mm9_1
Mus musculus (genes given as human orthologs), Harmonizome dataset ENCODE Transcription Factor Binding Site Profiles

Set type: transcription factor binding site profile
Association: gene-transcription factor binding site profile associations by binding of transcription factor near transcription start site of gene in cell line
Measurement: transcription factor DNA-binding by ChIP-seq

Genes (1011):
XIRP1, PFN1, KLHL31, APOBEC2, EIF4EBP1, WNT7B, SLC12A8, CCN4, MIR22HG, SCN4A, SEC16B, NKAIN1, SPRED2, PER1, SOX9, RMND1, DORIP1, FGF21, ZPR1, SPRR1A, CERT1, C19orf25, TPCN1, MAN2A1, PTGFRN,
CHRNG, DDX56, TUBD1, POLK, NOL9, GOT1, PSAT1, FBXO36, GADD45B, CLEC2D, CELF1, NISCH, TBC1D13, RTN4, MYMK, LYNX1, EML1, GLRX, BAALC, NEXN, CTIF, PTOV1, NEIL1, ASCL5, ISG20,
SCAMP2, PGM2L1, DDIT3, MIR671, RHBDD1, CACNG1, MAMDC2, PINLYP, VMA21, ACTMAP, TAS1R1, PDGFB, NAB2, S100A10, MUM1, ZBTB12, TTC27, SNORA17A, ABRA, APC, HSPB1, ZNF282, OSBPL5, ARHGAP12, MIR5100,
ABRACL, CAVIN4, MCRS1, RNF121, TMEM185B, TSPAN32, FN3K, MDM2, E2F3, KLHL8, EXOSC9, MEN1, CTBP1, ATF4, PATE1, FMNL3, RNF185, MYOZ2, ZBTB18, OTOA, NRP1, UQCC2, ACAT1, TPM2, SERINC2,
KIF16B, C15orf62, ATP2A1, HDAC11, PREB, PADI4, ECE2, FOSL1, MBD6, FRMPD1, ZC2HC1C, ASB2, PLCB4, GATM, FGL1, JAM2, USF3, LRRC17, IL21R, RB1, GSDMD, EPHB2, TNNT2, C10orf105, NAPB,
CCDC162P, ARMCX6, CCDC134, LRRC30, AMACR, LSP1, TGIF1, MRPS16, FNDC5, LRTM2, MRGPRF, QPCT, METTL22, TNNC2, TRIP12, HSPB3, HMGN1, ADAMTS14, KLK11, LSM14A, NGLY1, LRATD1, SHISA4, YRDC, TTN,
VPS45, PACS2, CORO6, SNORA2B, IQSEC1, SNRPA, SLF2, ERLIN2, DMPK, MIR148B, ADRB2, KANSL1L, PYCARD, GAPDH, SERPINF1, CIRBP, SEMA4D, ABLIM2, ENTR1, PCYOX1L, SPG21, H1-0, DCPH1, SMS, RHBDF1,
PDLIM4, WWTR1, PSMD4, HTR2B, STAC3, NEAT1, PLD1, SCD5, JOSD2, MAP4K4, PVALB, KCTD7, PHLDB2, MAMSTR, POP4, PDIA5, EHBP1L1, LOC100505841, SACK1H, PRSS33, PLXNA1, PKHD1, CD276, TSPYL4, MYOF,
ARFGEF1, PROB1, AUP1, SNORD83B, LMOD1, CCDC38, ATF3, SERPINA6, TPM3, KCNK13, MAPRE3, MTMR6, SLC2A5, ANG, FBXL22, PCOLCE, ACTR3, DRC10, DUSP13B, CHD3, IQCC, MIR22, RAPSN, TRPM4, SLC17A4,
ANGPTL2, CCAR1, GLUL, INPPL1, CFL1, FUT1, SYNPO2L, SMDT1, RAF1, THBS1, SOWAHC, P2RX5, DNAJC1, OBSL1, C1GALT1C1, GPATCH8, PUS10, LPIN1, ZFAT, RIN1, EGR2, E2F4, ZMYM2, CAST, BET1,
NCAM1, SRGAP3, OGN, CHRND, PIEZO1, ADAM8, CPQ, YBX1, MRPL13, NPAS4, WNT9A, ALAD, ACTN3, KDM6B, SMIM20, PMPCA, DERL1, TBX19, FXR1, KLHL22, MFSD11, ABCB8, NDUFAF3, SCRIB, KRT8,
AKAP9, PRICKLE1, L2HGDH, TMCC2, WSB2, SLC12A2, ZFP3, SGCB, PRMT1, ZNF93, MYL1, PJA2, PRSS23, TNNC1, RBM20, SIGLEC15, F2R, MARS1, MTFR1L, MIR191, FLOT1, EVI2A, EPG5, SCN5A, GALNT6,
CHID1, DENND6B, TRIM16, BID, SF3B3, MIR760, CASQ2, KRTAP1-5, PRUNE1, FUNDC2, LOX, MOB3C, SNORA2C, TUBA4A, MICAL1, ARID5A, CTXN3, BEX1, CAND2, ERLN, C1orf74, SNRPD3, HIVEP2, ANGPT1, MYO10,
STK25, ANTXR2, PDLIM3, RNF11, PPP1R18, CALHM5, MIR486-1, ADGRE5, METTL6, SYNC, BRAT1, LGALS12, TBL1XR1, FLRT2, SLC44A4, DUSP3, TMEM120B, CD80, MIR190B, BACH1, KRTAP4-2, ABCA8, MYOG, NDC1, EVI2B,
FLII, MIR24-2, CASZ1, CRYAB, SYT12, MYH3, NES, PLA2G2E, USF1, TRAPPC1, SHISA2, FAM171A2, ZNF91, MRPL34, SNX25, TSPAN14, ZNF367, COXFA4, TNC, LSM4, CRYBB1, RPS19BP1, ARHGEF2, TRPC2, ACTC1,
SLC9A9, FECH, LAMA2, EXOC3L1, COX14, DVL3, KAT8, KIAA0408, LNPEP, POLR1HASP, RMC1, LCTL, PALM2AKAP2, PC, GPX7, MIR210, LRPPRC, MIR491, LSMEM1, FTH1, EGLN3, ART5, FAM111A, ATP13A3, DDIT4,
TUBB3, CCDC9B, HMGN2, SMIM5, SYNJ2, TIAM1, PLEKHB1, NFYC, PRR5, ARSJ, TSEN54, ADO, NHLRC4, RYR1, SPG11, BTG2, PTK2, KRTAP4-8, IRF2BPL, DNAJB5, CHRNB1, GAMT, AGPAT5, TTLL7, SRSF2,
ANKRD40, REPIN1, EGR1, SARS1, MIR339, BMPR1A, MC4R, MYOM3, ADSS1, OSBPL3, AP4M1, MEF2C, STYXL2, LAMA5, SDC4, ITGB6, POLDIP3, CD63, SULF1, QRFP, GNAI1, ACSL1, CPAP, FAM110A, LRIG2,
MFNG, SAMD4A, TLE4, FDPS, MEIG1, CAV3, RRP15, UNC45B, KIF21B, FBLIM1, TMEM40, CNTROB, PAXX, PRMT6, CDKL2, UBC, MUSTN1, FEM1B, PLXNA2, KLF10, NUPR1, MYADM, TNNT3, FILIP1, NPEPL1,
SLC35E4, SERTAD4, HRCT1, ADGRG1, KIFC1, GCNT4, SNX7, VEGFA, SQSTM1, CDT1, YPEL5, ADAMTS6, TCAP, DNAL1, BHLHE40, NINJ1, RNF187, ZNF474, ATG9B, EHMT2, PRKAR1A, DCDC2C, ATP6V1G1, MGLL, PHF21A,
ITGB7, DCLK1, CCN2, FTL, CACNA1S, VASN, TJAP1, FASN, ARHGAP28, BRD2, TOR3A, GSN, PDLIM2, PLIN4, SPINK4, PGPEP1L, SMIM22, PYGM, SLC25A24, SLC29A1, TUBA1B, PSPN, PPRC1, SH3BGR, TXLNB,
CTF1, SMARCD3, M6PR, SLC2A4, KLHL41, ART1, ASB16, KRTAP16-1, NSG2, PSMD3, ADAMTSL4, PNMT, RUNDC3A, NUDCD1, H4C16, GJD4, TMEM182, PURB, UBE2G2, ARX, PEX13, CRABP2, DTNA, ACTA1, ASIC4,
N4BP3, TPPP3, POU2AF3, ITPRIP, GPR20, HECTD3, DHRS7, AKR1B1, JSRP1, DNAJC7, ZFP1, RBPJ, SREBF2, KCNN4, LOC100652824, HSPA4L, C5orf24, UBE2D1, KLHL40, ADAMTSL2, RPP38, ZNF513, SMYD1, AGBL3, CMBL,
AKAP13, SEC14L1, RHOQ, MYDGF, KRTAP1-4, RBBP5, CLTC, MEF2A, WNT10A, TLR6, SLC25A18, CALCOCO1, RPS6KB1, TMEM123, ABCG2, VASP, IRF2BP2, ANGPTL4, PAK1, IER3, MIGA2, ACTA2, ARSA, PXK, MAFA,
MTMR12, MYOM2, CTHRC1, MPG, MFSD2A, HLA-DMA, BMF, KY, FCRLB, AAMDC, MSS51, MYL11, AGL, CACNB1, UBE2F, ASB5, HES1, FST, TNFRSF11B, NWD1, CCDC141, RFC4, UROD, PCBP4, DEPP1,
WDR76, ARHGAP39, MIR135B, ARRDC1, SSC5D, CRYM, HM13, KLC1, ZHX2, RRAGD, SCAPER, COX6A2, FOXO3, ST6GALNAC4, CWC25, RGS14, USP49, IFITM3, FBXO17, CLIP3, LMOD3, TMEM129, RSF1, TRERF1, TNNI1,
COQ8B, NUMBL, ARHGAP24, CNN2, PPP3CA, AMDHD1, GATA3, PGAM2, AP3M2, SCX, CHKB, GCAT, PRKAG3, NMRK2, MIR425, ARMCX1, MUSK, EPCIP, S100A4, SEMA3D, MYBPH, SLC31A2, LGALS2, LGALS1, GALNTL5,
RNU12, RND3, KLHL30, TSLIG2, TMEM119, EDA2R, TBL1X, RDH5, RNF13, SLC2A6, MEGF10, UAP1L1, TRMT5, KCTD11, PADI3, KMT2E, CEP131, TNFSF15, TLE3, DNM2, VSIR, PIM3, PHF12, ABHD1, CRYBA4,
ZCCHC14, TRIM55, MAP4, BIN3, SORCS2, CHRD, SGCG, CKM, RAMP1, SLC37A2, ABCB6, BTBD17, NAT10, CEP72, POPDC2, GADD45G, NRON, CD109, RAMP2, CPA1, ID1, SUN1, SEPTIN10, ERCC1, IP6K3,
LMAN1L, DHRS3, DMP1, ARL6IP5, HOOK2, GSK3A, AIF1L, MARCHF5, CYB5B, WASF2, FARP1, PLA2G15, FLNC, MRPS31, GPR132, PDE1C, MRGPRE, MLYCD, ENO3, PPP1R9B, NOL4, BLOC1S1, ENY2, TOX2, DMAC2L,
PTGIR, TPM4, SIX1, PMEPA1, TXNRD1, MYC, GFRA1, GSPT1, MFAP1, STAM2, BEST3, DISP2, CSDC2, MIR34A, GRAMD1B, INKA2, DUSP6, INHA, JUP, NDUFS2, MTSS1, RNASE4, MASTL, CYP11A1, AARSD1,
SMIM11, CHRNA1, STARD13, PMP22, RYR3, H4C14, RASA3, MCM7, RAP2B, NME1, CD47, NDRG1, DCLRE1C, KMT2C, TRAPPC3, PRR29, FAM53A, TAF6L, CORO7, KRT80, LMOD2, IGFN1, ENAH, SBK2, SF3A3,
ANKRD44, CYB5R3, PALMD, SEC14L2, C18ORF21, TBX15, BHLHE41, PDE6G, SRL, TUBB2B, RTKN, BOK, TNNT1, CDRT4, COBL, MACROD1, TGIF2, RHOD, SAMD8, SMIM13, POLR1H, ERBB3, ACP4, GUCD1, RAB5B,
RHOBTB1, SLC38A6, PKM, CRADD, TULP4, RHOF, NACA, HES6, ANXA6, ECH1, SIKE1, LRRC8B, C16orf54, USO1, SLC48A1, VWA1, GARIN2, ORAI1, HJV, G3BP1, LRBA, FGFR3, CASKIN2, C19orf67, ZBTB8A,
RUNX1, RACGAP1, TTLL11, KCTD6, TNNI2, ASXL2, OXSM, KIF1B, PALM3, MALAT1, ATP9B, ST3GAL2, DENND2B, ARHGAP18, STON2, CNNM4, CDK20, SPSB2, GPX4, HRC, TXN, TOB2, PLEKHA7, EAF1, GZF1,
AZIN1, DES, RPL35, KIF26B, SH3BP5, RIMBP3, AKNAD1, ZNF250, NLRC3, MILR1, KLHL21, TMEM9, TRIM72, FGF11, YME1L1, SOAT2, TANC1, MYPN, TTC9, HAS2, GLT8D2, TPD52L1, LRRFIP1, SNHG7, AIG1,
PPP1R14B, PPFIA4, HOXC9, PLA2R1, SMG9, MIR190A, TEAD4, POLR3GL, LMCD1, MIEF2, RAB44, HOMER1, SAP30, CPEB3, BIN1, POLR1B, TGFBRAP1, METTL21A, CD82, YBX3, COG4, TNS2, DNM3OS, LRRC20, LZTS2,
F2, CALML4, ANKRD1, CDC42EP3, NKIRAS2, CDC34, RIMOC1, MIR27A, H1-3, SOAT1, PBXIP1, KLF5, TRIB1, MS4A10, SNAI2, ABHD8, CD7, TMCC3, TMEM109, MIR206, CD53, MYL6B, PALLD, ANKRD23, MUS81,
RNU11, DOK7, HSPB2, RTEL1, BLNK, MXD4, NRAP, ADSS2, TMEM191C, FDFT1, LURAP1L, SLC38A7, MAP2K3, TRIM54, ACSL4, PLPP7, COL1A2, DYNC1LI1, ST3GAL1, CDH15, ATP5MC2, RPP25, MAGED1, G0S2, XRCC5,
MTBP, AKT2, RAPGEF2, CTRB1, CD44, SPARC, ALG3, MPP4, SUCLA2, CAPN1, XRCC1, SP2, FPGS, BCAR1, UBA3, NOL3, TUBB6, SLC60A2, TMTC4, HTRA2, RFX7, PYCR1, TAC4, ELMO3, TFAP4,
TACC3, NIBAN2, COX8BP, DAP, TSPAN33, ACKR3, TRAF4, STXBP5, TTYH2, SPIRE2, ABHD6
